TG(22:0/20:4(8Z,11Z,14Z,17Z)/20:5(5Z,8Z,11Z,14Z,17Z))
Homo sapiens, Harmonizome dataset HMDB Metabolites of Enzymes

Link: http://www.hmdb.ca/metabolites/HMDB46902
Set type: metabolite
Association: protein-metabolite associations by manual literature curation
Measurement: association by literature curation

Genes (34):
MOGAT2, PNLIPRP2, CPT1B, APOA1, CPT2, P4HB, CPT1A, LIPA, DGAT2, LIPF, MOGAT3, APOE, CD36, DGAT1, SLC27A1, PLB1, PNPLA4, APOC3, LIPC, APOA4, PNLIP, APOA5, APOB, MOGAT1, LPL,
CES1, LIPG, PNLIPRP1, LIPE, MTTP, CETP, PNPLA3, CEL, MGLL
